# oocyte growth (GO:0001555)

Organism: Drosophila melanogaster
Source: FlyEnrichr library GO Biological Process GeneRIF
Set type: genes linked to the term through PubMed papers that mention both

Genes (13):
- Arp1 (Actin-related protein 1)
- glo (glorund)
- grk (gurken)
- kay (kayak)
- Khc (Kinesin heavy chain)
- mir-980 (mir-980 stem loop)
- osk (oskar)
- par-1 (par-1)
- Patronin (patronin)
- piwi (P-element induced wimpy testis)
- Rbfox1 (RNA-binding Fox protein 1)
- shot (short stop)
- vas (vasa)
